Organism: Mus musculus
Source: miEAA, miRPathDB GO Biological process mature

microRNAs (2):
- mmu-miR-133a-3p
- mmu-miR-133b-3p

microRNA set: negative regulation of transmembrane receptor protein serine/threonine kinase signaling pathway
